Relations of Homo sapiens ZNF80 in MSigDB transcription factor motif sets, through Pathway Commons

ZNF80 has its expression controlled by TCF3.